Organism: Caenorhabditis elegans
Source: WormEnrichr library GO Biological Process AutoRIF
Set type: genes linked to the term through PubMed papers that mention both

Genes (26):
- acl-7 (Phospholipid/glycerol acyltransferase domain-containing protein)
- ads-1 (Alkyldihydroxyacetonephosphate synthase)
- cebp-1 (CCAAT/enhancer-binding protein homolog 1)
- cebp-2 (CCAAT/enhancer-binding protein homolog 2)
- daf-16 (Forkhead box protein O)
- dop-3 (Dopamine receptor 3)
- exp-1 (Gamma-aminobutyric acid receptor exp-1)
- far-1 (Fatty-acid and retinol-binding protein 1)
- fard-1 (Fatty acyl-CoA reductase)
- hlh-30 (Helix-loop-helix protein 30)
- hsf-1 (Heat shock transcription factor hsf-1)
- lars-1 (Leucine--tRNA ligase)
- lgc-35 (Gamma-aminobutyric acid receptor subunit beta)
- mdl-1 (Mad-like protein 1)
- mls-1 (T-box transcription factor mls-1)
- mml-1 (BHLH domain-containing protein;Protein WBSCR14 homolog)
- mod-1 (Serotonin-gated chloride channel mod-1)
- mxl-2 (Max-like protein homolog 2)
- rol-6 (Cuticle collagen rol-6)
- ser-3 (G-protein coupled receptors family 1 profile domain-containing protein)
- ser-5 (G-protein coupled receptors family 1 profile domain-containing protein)
- ser-6 (G-protein coupled receptors family 1 profile domain-containing protein)
- skn-1 (BZIP domain-containing protein;Protein skinhead-1)
- vem-1 (Protein vem-1)
- zip-2 (Transcription factor zip-2)
- zip-4 (Transcription factor zip-4)

Gene list: response to alcohol (GO:0097305)
